GO term: TFIID-class transcription factor complex binding
Species: Caenorhabditis elegans
Database: Gene Ontology annotations
Description: Binding to a general RNA polymerase II transcription factor belonging to the TFIID complex, one of the factors involved in formation of the preinitiation complex (PIC) by RNA polymerase II.
Identifier: GO:0001094
Synonyms: TFIID-class transcription factor binding
Parent terms: is a RNA polymerase II general transcription initiation factor binding
Aspect: molecular function
Evidence codes: IPI physical interaction

Genes annotated directly (3):
- mdt-8 (Mediator of RNA polymerase II transcription subunit 8): enables, IPI with taf-12 PMID:41298378
- uad-2 (Chromo domain-containing protein): enables, IPI with taf-12 PMID:41298378
- rpb-5 (DNA-directed RNA polymerases I, II, and III subunit RPABC1): enables, IPI with taf-12 PMID:41298378
